Parasynechococcus marenigrum WH 8102: curated Gene Ontology annotations
Source: UniProt-GOA
Evidence codes: EXP inferred from experiment; IDA direct assay; ISS sequence or structural similarity

glycine betaine biosynthetic process (biological process, GO:0031456)
- bsmA (Glycine/sarcosine N-methyltransferase): involved in, IDA PMID:17019606
- bsmB (Dimethylglycine N-methyltransferase): involved in, IDA PMID:17019606

methylation (biological process, GO:0032259)
- bsmA: involved in, IDA PMID:17019606

carboxysome (cellular component, GO:0031470)
- csoS1 (Carboxysome shell protein CsoS1): located in, ISS

carbonate dehydratase activity (molecular function, GO:0004089)
- csoS3 (Carboxysome shell carbonic anhydrase): enables, EXP PMID:14729686

dimethylglycine N-methyltransferase activity (molecular function, GO:0052729)
- bsmB: enables, IDA PMID:17019606

glycine N-methyltransferase activity (molecular function, GO:0017174)
- bsmA: enables, IDA PMID:17019606

protein homodimerization activity (molecular function, GO:0042803)
- hemF (Oxygen-dependent coproporphyrinogen-III oxidase): enables, ISS

sarcosine N-methyltransferase activity (molecular function, GO:0052730)
- bsmA: enables, IDA PMID:17019606

transaldolase activity (molecular function, GO:0004801)
- tal (Transaldolase): enables, ISS
